Organism: Homo sapiens
Source: GTRD 20.06 (part 2 of 2)
Method: at least one ChIP-seq meta-cluster of the factor in the promoter, -1000 to +100 bp from the transcription start site

Bound genes, continued:
LINC01591, ERCC5, VIRMA, PRKAA1, GCA, RN7SL300P, GAPLINC, LOC107984643, PTOV1-AS1, LINC00968, ST7-OT4, SEM1, ATF4, ZNF777, SRPK1, ZC2HC1A, H4C11, ABI3, ACRBP, ENSG00000228687, CBLL1, PTPRG, ZSCAN5A-AS1, CARD8-AS1, MT-ND2,
RPAP3, MUS81, AC013565.3, SLC18A1, GCAT, ODAD1, MED29, STOML1, ZDHHC12, TKFC, RBBP5, GATA6, WDR53, AC136475.5, DRC10, RBM12B-DT, GLE1, LINC01538, STAC3, XPO1, ZMYND15, UBR7, SNORD2, FNBP1, WRAP73,
ENSG00000260806, PARVG, TMEM30A-DT, GPR141, HMGB1, ATXN7L1, NEK8, ENSG00000226766, CHST7, ZNF276, RPL34P6, EIF2B4, BLTP2, IL23R, SINHCAF, CLTA, CD28, MFSD11, FGD5, ZC3H18, SLC25A45, CIAPIN1, C21orf91, FBXO4, DCPH1,
GPATCH2L, ANP32B, RNU6-380P, PIK3R2, OSMR, PLA2G2D, NAGK, TAPBPL, SPTLC1, EIF4ENIF1, ARNT2, MXD1, STIM1, ENSG00000257221, LAMP3, ENSG00000254427, SNRPD3, WIPF1, TTLL4, TAMALIN, CSF2RB, H4C2, NGDN, MMP26, CCDC92B,
AGPAT5, USP4, ENSG00000271538, CD93, ENSG00000120709, SH2B1, HNRNPL, ARHGEF2-AS2, CNOT3, EIF2D, DOK3, ENSG00000248101, RAB35, ENSG00000168852, LINC02363, DLGAP1-AS5, LY75, HJV, MS4A14, MYO1B, MARS1, HCLS1, ADIPOR2, LARP4B, AC004825.2,
GALNT10, TOMM40, WASHC5, LOC124904634, AC004917.1, ENTPD6, DPAGT1, MIR1289-1, SEPSECS, SLC2A1, DMPK, SAR1A, ZBTB7C, ENSG00000280778, CDC14A, ENSG00000142539, TBCK, LY6K, ODAD4, INTS6-AS1, MTMR14, MIR3160-1, AC138207.4, F13A1, DAAM1,
HLA-B, TRIB1, SLC30A6-DT, ENSG00000227959, ENSG00000237074, RNVU1-3, LINC02583, ENSG00000230585, CYCSP23, RNVU1-21, BANK1, VMAC, MAPK11, EMP3, CERKL, GALNT7, SGO2, ENSG00000283563, ANKRD13A, FBXL18, POC5, ZNF106, CCAR2, AC084876.1, MTHFSD,
AL359711.2, HNRNPUL2, AXDND1, WNT5B, CYREN, IKZF2, TSPEAR, ENSG00000171570, HOMER1, PAPOLA, EP300, LILRA4, NKG7, ZNF92, ENSG00000258790, MAPK6, NDUFC2-KCTD14, GTF2IRD1, MFSD1, TNKS, PRDM2, EXO1, ZBTB37, MIR4734, CCR10,
DENND1A, PSMA5, H2BC8, ENSG00000241456, FRAT1, UBXN8, INTS12, ENSG00000256237, TRAC, SEL1L, UBTF, LOC105371079, PIK3CA, FYCO1, MTFR1L, PIH1D2, RNU6-163P, AGPAT4, DLL1, LOC100422053, LOC105375903, TMA7, AC022509.3, FZD2, ENSG00000226554,
ENSG00000281501, ENSG00000258785, TMT1A, ERVE-5, ENSG00000205464, MEF2C-AS1, DPH7, LOC105372316, ENSG00000257341, ENSG00000279570, LARP1, HACL1, AC005096.1, MAN1B1, PFKFB2, AC034195.1, WBP11, SNX15, RAB11B, ENSG00000229401, RASSF8-AS1, LINC02391, SYNCRIP, PCARE, CBL,
ENSG00000265257, USP32, TTC9C, MED8, RINT1, KIF18B, ANKRD53, RNU2-6P, LINC02644, FAF1, ENSG00000269749, ENSG00000250740, MARF1, LOC128071543, TRIM46, ZNF394, ENSG00000228293, BOD1L1, ENSG00000227179, AC008738.1, ENSG00000205794, NUP50-DT, PBX3, CD74, MAFF,
RNASE6, ASTE1, HLA-C, DDX54, BTRC, PPP1CC, MEIS2, MIR194-2HG, PPP4R1, BPHL, DKKL1, ARPC5, ENSG00000262660, UTP4, TSPOAP1-AS1, ENSG00000259003, SYNGAP1, PADI4, SPAG5, WDR37, DYRK1A, EPN1, BCL6, ATP8B1-AS1, ATP1A2,
ARHGAP26, PARP16, PYCR3, ENSG00000267165, AL135818.1, MIR615, ENSG00000253919, GDE1, RAET1K, CHD9, ENSG00000228938, LILRA2, ENSG00000274760, LYSMD3, UNC79, ADPRHL1, SLC9C1, ADPRM, C18orf32, SCAMP1, IGF2BP3, MYO5C, AIDA, GAPVD1, ANAPC15,
VNN2, LOC124904478, LCP1, TCTN3, PXN, TRAPPC4, AL354726.1, SUGT1P3, ATP13A1, MRPS14, MICU2, SPAG7, NEDD4L, ENSG00000242735, ZNF710, AC009522.1, ENSG00000253784, ENSG00000246982, ENSG00000206976, AC008764.7, VPS29, MYL6, AL450344.3, NSL1, SRRM2,
EFTUD2, ZNF25, RARA, RNA5SP387, LIN54, PCYT2, CD79B, PNISR, ENSG00000188223, ITPRIPL1, CSK, STRADB, CIAO3, AL355483.1, AC008764.3, WDR11, CDK5RAP3, ACACB, LIX1L-AS1, SNX22, ENSG00000242736, LRRC8C, RFC4, TRMT6, RNU6-112P,
UBE3B, CYTH4, NEGR1, ENSG00000203648, NMNAT3, HDGF, ENSG00000163156, GABRB2, RNU6-85P, TADA3, DDOST, BAG6, STX2, SPOP, LOH12CR2, HNRNPA0, TP53I11, AL121890.3, NAPEPLD, ENSG00000273184, HAUS8, DCP2, EHD3, SRRT, SDHAF3,
FAM227A, THBS4, ARPC3, TANK, PLRG1, LZTFL1, ESR1, ENSG00000255760, ARIH2OS, SEC11A, GLA, PAF1, FBXL8, DAP-DT, WDR20, AC015849.2, ENSG00000212127, ENSG00000270202, CDC42, KIAA0930, MCTS1, ZRANB2-DT, NAA40, PKIA, PPME1,
CASC8, ENSG00000280494, AGBL5-AS1, DNASE2, AC112907.3, LPAR5, ENAH, RBSN, FBXO38, SRCIN1, ACTB, RNVU1-22, RALGDS, PRR13, RN7SL776P, NEK9, SPATA2, MIR4725, DISP3, AC245014.3, TUSC2, MYL12A, ENSG00000280277, TPCN1, ENSG00000230820,
SNORA26, CTC1, ARRDC3, CHKA, GPR4, AC023158.1, RTN4, ENSG00000275033, DNAAF8, RN7SL521P, RGP1, LINC01353, SPRYD3, GEMIN5, DANCR, ENSG00000231840, SORL1, DENND4B, ZFP36L2, STPG1, FADS1, TATDN1, AC092652.2, ENSG00000260803, BNIP3L,
ZNF300, FLT1, LZTS3, ERCC3, GNL3, WFDC21P, PRIM2, CDKN2D, STK17B, SCAMP5, HYAL2, BCL3, CCDC40, ZNF687, NCKAP1L, PRDM4, HDAC11, MRPL18, ZNF318, NUDT5, NAV3, SMIM7, ST20, STRADA, TPH2,
EPHB6, SNRPG, HPS4, ZNF384, MYL11, AC006581.1, GARNL3, GM2A, HCG22, KIF21A, ZNF557, MIR4300HG, ANXA4, MAPK8IP1, RMI1, CDC7, AP1B1, HOXA3, TMA16, POMP, COMMD6, ENSG00000230607, ENSG00000254313, AP001189.5, POLB,
RSBN1L, PTPN18, RNF4, SLC39A3, H1-5, DPH6, PLEKHG2, GRHL2, RIOK3P1, CLEC6A, TUBA4B, CNOT6, LDHB, AC106886.3, FAM110A, GPN3, DSCAML1, ENSG00000266844, RER1, Z82214.1, FZR1, SAMD4B, IBA57, RPL6, RNU6-1110P,
FHIP2B, ARPC5L, PROCA1, FMO2, RITA1, ATP6V0B, AC098850.2, ENSG00000255286, ADA2, TXNDC9, PON2, FAM222B, IKZF1, TAMM41, ENSG00000239911, TNC, BBIP1, SMAD2, ATG7, CASTOR1, ZNF408, PLEKHA7, ENSG00000249334, SLC46A3, SLC8B1,
CCNYL1, SP2, RPS6KA3, ACCS, PCMT1, SLC35B2, RNASEH1-DT, AC003991.1, CNTNAP4, ONECUT1, OAS1, TRIM59, RAB11FIP1, KRR1, ADAMTS7P4, ACOT9, CFAP92, ALKBH8, YPEL3, C8orf33, LINC02980, ENSG00000213443, BTF3, APOL3, FAAP20,
LOC100652758, LILRB4, CHMP2B, ENSG00000111671, XPC, LOC107985688, SNORA21, PCDHGC3, ARAP1, ERF, ORMDL2, AC004471.1, GLB1, EXOC4, SSRP1, DFFA, LINC01095, MYG1, HPX, MIR532, GHRL, FOSL2, JKAMP, DNAH10, GNAT3,
SH3BGRL, DHX36, LTO1, DGKG, CSTF2, TBC1D16, RIOK1, ENSG00000259595, SLC43A1, PRORP, DELE1, IFRD1, PCNX4, CDC20-DT, GOLGA7B-DT, ITGAE, ARHGAP1, LEPROTL1, ENSG00000225885, DENND2D, PSMB10, PMS2CL, ENSG00000272205, CD180, NCBP2,
DGAT2-DT, CDH17, OR52Q1P, LDHA, CMKLR1, AC007881.3, MKNK2, C10orf143, TMEM238, TAF15, MYO1C, IGSF10, ENSG00000242915, NISCH, RNF216P1, SYN1, GTF2F2, RAD23B, RPS4XP16, ST6GALNAC4, AAGAB, WNT2B, SNORD19B, ENSG00000264920, CFLAR-AS1,
ENSG00000262810, MRC2, CLHC1, VRK3, EIF1AD, ZNF19, GIGYF2, LMBR1L, NT5C3A, PUS7L, LPIN3, TREX1, RGS14, CDH12, SEPTIN9, NUP214, TMED7-TICAM2, MCPH1-DT, FAM120AOS, PRELID1, RNF13, AC012313.7, RNU6-213P, TDP1, CFL1,
UGGT1, CDKAL1, ENSG00000224916, AC100778.2, ENSG00000268847, FOXP1, SRGAP1, SRRM3, SPAG4, TTC41P, PMS1, FAM181A-AS1, MIR4521, EGOT, RN7SL592P, STIP1, AC092590.1, FAM238A, RMND1, CHD7, WFDC3, PIEZO2, CLTC, CCDC9, ADAM28,
GGCT, ARHGAP9, TRAK2, ELMOD2, DCUN1D3, NDUFV2, ARHGAP27, EMILIN2, RPS15, LARS2, GDPGP1, COX6B1, GSK3B, CDK5RAP1, SACK1A, EPHB3, ENSG00000246263, RNU6-919P, CDK4, RAB10, FASTKD1, LINC01504, PDXDC1, MARCHF10, CTNNA1,
FTH1, MPDU1-AS1, WASHC2C, TBC1D10C, LOC102724434, ZMYND12, OR8B6P, ENSG00000279176, PAN2, SART3, LTV1, MZF1, CREM, DNAJC7, PSMB3, ESAM-AS1, FER1L6-AS1, TRAPPC14, TPM1, GK5, ENSG00000226942, EIPR1, CASKIN2, RPL7AP4, PHC2,
GCNT2P1, BMP4, G3BP1, REEP5, THBS3-AS1, HDAC5, LINC01126, SPATA7, HAUS5-DT, FLII, AC022509.4, ZNFX1, RING1, NUDT22, LINC00896, UNC13A, PCDH9, TMUB1, NBN, TRAPPC8, AL451085.1, MIR548AA1, TAGAP, ARSB, ENSG00000273249,
AC011450.1, RNVU1-14, AFG2A, ENSG00000234607, ENSG00000258101, POP1, MIR4530, MAP3K21, RUFY1, BOC, SUB1, H2BC6, DYNLRB2, SRGAP3, NCOA4, RBM4, ANKLE1, UNC93B5, DNTTIP1, ARL11, OMA1, NAIF1, CAPG, ENSG00000272081, DNAJA3,
MARCOL, PFDN5, IQGAP2, SON, ENSG00000250488, FEN1, WASHC2FP, ACP3, AC008940.1, TPRG1, SNORD15A, TBX4, OSBPL8, ORMDL1, HTR5A, LINGO1, MAP4K1, PHC1, TRIM59-IFT80, ENSG00000270024, PLXNC1, AC121764.1, BSX, ENSG00000263326, SUPV3L1,
TIMM10B, DNASE1L3, UFC1, PPM1L, PDCD6IP, MRPL43, TAB2, ADCY4, ZNF451, RNA5SP331, MTCO2P32, ALDH1A2, SCRT1, PIP4P1, ARL5B, POLD1, ENSG00000230438, ENSG00000258325, AC093074.1, FAM219B, AL513324.1, ENSG00000256950, RPL15, PCED1B-AS1, AC100778.3,
SLC29A1, ENSG00000237945, CBFB, NET1, RFTN1, ENSG00000225898, SIRPB1, ANO6, TPBG, NCBP2-AS1, ADAT1, FNDC3A, ENSG00000272086, SPTBN4, MGC16275, AC018690.1, NOP56, SF1, GPR18, CTH, MINDY1, ENSG00000261332, SEC22A, CPNE6, LINC02569,
LSM2, LAMTOR4, SDHC, ACYP2, AC099681.3, H3C8, PIK3R4, MIR4645, EML2, NEURL4, TIMM44, ENSG00000250156, ZNF704, MSL2, ILDR2, PLEKHA5, ANXA2R, ZCWPW1, ENSG00000213904, HASPIN, AK8, ENSG00000267036, EBNA1BP2, RPS20P28, LINC00926,
AKIRIN1, ENSG00000256972, C6orf136, DENND4C, GUSB, GSTK1, ENSG00000226822, SFI1, TGM4, DARS1-AS1, SMTN, WSCD2, ENSG00000255234, ENSG00000283511, ENSG00000260572, GRK6, LINC01907, PDXDC2P, POLD4, NKAIN1, RBBP4, MIER1, ZNF398, KCNH6, RNF167,
AL356441.1, DHDDS, ZNF148, SYTL1, SERPINF1, UQCC6, ENSG00000257820, ENSG00000245281, SPOUT1, DGKD, ENSG00000197991, ENSG00000267265, TSTD2, SEMA3C, TENT2, DPH1, OSGEPL1-AS1, TRGC2, MYD88, CYP1B1, ENSG00000251298, MSANTD2-AS1, PGPEP1L, PALLD, TBC1D23,
CDH23, NSMCE2, SNORD11B, EME2, LRP3, INKA2-AS1, PPIA, TNFSF13B, SGO1, GUCA1B, IQSEC3, MAPK6-DT, TNIP2, FBXW7, ENSG00000223799, CASP7, ATXN7, CCDC171, AMACR, PISD, SLC35F3, PPARA, AL121992.3, DTWD2, BCL2A1,
RPS19BP1, TAFA4, AL133330.1, SYBU, UBE2D3, MIR7-3HG, FBLL1, VEZT, PAIP2, NUMA1, PEX11B, AL136090.1, SNHG11, FBH1, HTR3A, COX14, H2AC20, TMEM41B, ENSG00000235289, ABCB8, DCAF12, ENSG00000197912, SWT1, PRIM1, ENSG00000256128,
RPL37, FAU, OAZ3, HIGD2B, PPP1R37, MIEF1, AC127537.1, CRH, FAM8A1, CYTIP, STMN1, MIR153-1, ENSG00000240535, MIRLET7A1HG, ST3GAL1, PUF60, ENSG00000248503, S100A10, PTRHD1, AC104389.5, AC134349.1, ENSG00000283627, ENSG00000258446, ENSG00000248121, MYO15A,
LOC100506869, ACACA, DYRK4, SSPN-AS1, GCNT2, KATNAL2, ATP6V0A1, TSLIG2, AP001350.1, MED18, BTBD19, TBC1D10B, MNT, AL136361.1, PARP8, RNU11, CCDC121, SVOP, RPS17, NRSN2, ARK2N, SLC7A6OS, FRMD4B, MIS12, PRCC,
DNAJB9, AC009133.4, LOC124906209, IL4R, ENSG00000275674, CCDC68, ENSG00000259375, WDR13, ENSG00000272921, TMEM245, SNORD56B, ADGRF1, RDH10, AC099524.1, NFYC, SOD2, RUBCN, FAM20A, TBC1D8, STK4, ZNF780A, BRI3, STT3A, AHCYL1, PRKAR2B,
ARHGDIA, CYP1B1-AS1, ENSG00000258256, AC005344.1, HNRNPH2, CKAP2, MIR1207, EME1, CCT4, LINC01541, AF127936.1, AC048383.1, LY75-CD302, ARMC3, TXLNB, SAMTOR, NFKBIZ, TMEM263, CYP3A7, SAMSN1, SBNO1, ATP6V1D, CDC123, MIR638, PLXDC1,
SIRPB2, CASC9, TRIM25, SKP2, ENSG00000280734, PTPRK, HNRNPC, CABYR, HNRNPM, PHB2, C11orf68, EPM2AIP1, ZNF800, MIR4320, PHF23, TXNDC11, ZNRD2, CRIP1, BST2, SELL, AC104662.2, ENSG00000230428, UCP2, AHCYL2, CYB5R2,
ENSG00000256594, ZNF766, ARHGAP12, CARNMT1, EGR2, AC012313.9, DARS1, LINC01524, PMEL, PTPRG-AS1, TRIM38, FAM50B, LMLN, RERE, RMDN2, MRTFA, MCM5, SLC39A13, PARD6A, NR4A1, EIF4A2, ENSG00000257921, IFNAR1, ENSG00000270634, FBXO34,
ENSG00000273154, UQCRC2, VAV1, NDRG1, RPS6KA5, HMGN1P23, BCL7A, PRKDC, DIAPH2-AS1, ENSG00000236121, G2E3, RPS13, CPVL, MIGA2, VOPP1, ENSG00000283618, IL18BP, MROH1, SEPTIN1, POLR3GL, MEN1, LAPTM5, SLC28A2-AS1, ENSG00000248996, REXO4,
HTR1A, DNTTIP2, DTNB, ARL6, R3HDM2, RORA-AS1, FTSJ3, FZD1, PHF20, CREB5, ENSG00000242444, NUP42, ARPC4, SMPD4, CCL4, STBD1, AMN1, SNX8, CRY1, COX7A2L, EXOC8, PLEKHA8P1, PYGB, WDR11-DT, NPDC1,
ALG1L11P, DNMT1, SLAIN1, DMTF1, RPL17-C18orf32, PCM1, PARP2, MLX, MYO3B-AS1, AC096996.2, CD46, SPRED1, RAPGEF6, PTPRQ, TMX1, ATP8B2, PER1, PLCD4, ENSG00000270673, PLCL2, S100A11, MYO18A, COL13A1, ENSG00000259591, AC100781.1,
COPS4, CAAP1, MCU, SLC4A8, RSL24D1, MTAP, RN7SKP9, ENSG00000213620, ID2-AS1, AC006483.2, SERPINB8, SLC25A15, AP1S2, SLC12A2-DT, SLAMF6, KDM3A, AC104472.1, RNU2-17P, RNU7-169P, IDI1, SLC12A9, AREG, ENSG00000265798, DNAJB4, SNHG29,
AKAP19, ENSG00000159216, USP44, ABT1, AL132801.1, ACSBG2, ARPC4-TTLL3, ZBTB32, DYNLT1, ENSG00000276556, ODF4, RPL23, PAK1, COPS7B, FEM1A, ZNF385A, AC006449.6, SNORA13, PPP2R1B, MSH5, EPS8L3, ACTA2, ENSG00000272525, SLC9D1, MAN1B1-DT,
ENSG00000253546, RPL36AL, STAT1, LRWD1, EED, TMEM62, CCDC126, SOX9, GPSM3, FAM156A, EXOSC4, MIR5087, RPS5, CDON, ENSG00000257379, GLT8D1, AC055720.2, MAN2C1, EIF2AK1, RBM47, RN7SL692P, SP140, ENSG00000249494, DYNLT3, SNORD42B,
BBOX1, PDXDC2P-NPIPB14P, IPO11, FUT6, SMAP1, SH3D19, SNX5, UBP1, ENSG00000260404, ENSG00000225642, PRKAR1A, SMIM13, RNU6-643P, ENSG00000249740, RAET1E-AS1, Vault-3, IL17RC, SLCO3A1, APH1A, ZDHHC17, ASPHD2, ANKRD44, KRT86, PACC1, CHRNA1,
PRPSAP2, ENSG00000279591, TG, PSD4, PTOV1, ZNF687-AS1, NDUFA2, RNF144B, GPN1, RWDD3, FGL2, EGR4, SEMA4B, MIR3681HG, AC084018.1, ENSG00000267334, ZNF490, RASGRP2, PRC1, NGRN, LUC7L2, SMARCA4, CERS6, GOLT1B, NUDT17,
ENSG00000250346, C1orf53, ENSG00000272894, NSMCE1-DT, EIF5A, HDAC1, RAD51C, POLR2K, USP42, TRUB2, ZAR1L, ENSG00000248682, AL020996.1, INKA2, DAAM2-AS1, ENSG00000224452, MIR942, LOC105372738, TMEM184C, MIR3160-2, CD84, SGPL1, APOBR, ENSG00000226803, RASA1,
AL390816.1, ACADVL, AOAH, ENSG00000256643, AKAP1, LOC100533677, AGPAT1, NDRG2, UROS, NPC1, HEXA, TEX9, ATAD2, IL3, LLGL2, C5AR2, ZCCHC2, PPP1R13L, ENSG00000223653, SQSTM1, PRKRIP1, LDB1, ENSG00000272801, CD300LG, HOXB5,
SPCS3-AS1, GOLPH3, TRAPPC9, CREB3L1, HOXB6, NHEJ1, GLRX, ENSG00000280247, RALB, LOC100420205, ENSG00000272967, EFHC1, UBR1, ENSG00000103472, DCC, AP000757.2, P2RY6, PRAME-AS, MAP4, SCAT2, FBXO41, AKT2, TRMT13, SNX30, PLSCR1,
ETS2, HAP1, MIR4482, ITIH1, RAC2, ENSG00000224908, CLECL1P, VPS8, SARNP, TMED7, PAPSS1, ENSG00000267209, RN7SL240P, MIR1208, ZNF232-AS1, ZKSCAN2, DOHH, LINC01252, ZMYND8, NIPAL3, MIR5787, NCF4, ENSG00000278586, ERC2, CTDP1,
P2RY8, AHSP, CHCHD5, LINC00964, AC006159.1, TASOR, TRAF3IP2, DUSP16, SUPT4H1, ENSG00000260233, PRR3, ATF7, OSGIN2, AC025262.1, CBX1, NCOA3, AC005381.1, ADAMTS9, ADCY7, SNHG4, STAG3, NDUFAF3, PIF1, ENSG00000261884, ZNF213,
H2AC13, ARHGAP25, LINC-PINT, C1QTNF9, PLSCR2, HEATR1, SLC2A5, STAM2, ARFRP1, CELF2, TADA2B, CLN3, AMPD3, GAPDH, RASL10B, OVCA2, CHD2, SERPINB2, MIR142HG, RXFP3, ATF7IP, SYNDIG1L, ARID3B, CARMIL2, BTK,
VPS50, KIAA1143, PLS1, PPP5C, GRHPR, PICALM, PPP1CB, STK11IP, CCDC102B, CDC42SE2, MSANTD2, RAB5IF, L3HYPDH, GALNT8, GORAB-AS1, RMDN3, NDFIP2, SNORD49A, EFCAB5, MED22, CLEC4C, CLEC4A, PTCH1, RTCB, AP001363.2,
ERCC1, H2BC4, LOC107985789, CASP6, AC139149.1, SLCO1A2, GOLM1, ENSG00000231188, C1orf74, ABCG1, RC3H1, MIR4512, CAPS, RRM2B, NCEH1, RALY, GCSAM, ZNF621, LRPPRC, RPL13P5, ALKBH6, ENSG00000268267, PDZD11, ENSG00000251569, COPZ1,
ATAD3C, WRAP53, ENSG00000259687, ZRANB2, FBXL5, AC008608.2, C1RL, CFAP20DC, GP1BA, EFHB, PLEKHG1, PCGF6, CADM1, MIR4524B, DBP, HLA-DPA1, P2RX5-TAX1BP3, SPG21, CNPPD1, HNRNPK, ENSG00000253415, CANX, MCFD2, DUS3L, MYOF,
F2RL1, GARS1, IMMP2L, ZNF101, SIPA1L3, RECQL, H3-3B, DENND1C, ACD, ERH, TWF1, ENSG00000225701, TTL, KLHL18, TXNL4B, GRK3, REV1, PACSIN2, ELF4, COPG2, COPS5, LINS1, PLAU, IRAK4, TSEN54,
MRPL1, UHRF2, F12, UFL1, TMC6, FCRL3, ENSG00000234680, AC242426.3, TK2, CALCOCO2, DCAF11, MCCC1, ENSG00000272523, FOXP2, AC068724.1, MFSD8, ENPP3, DAOA, VPS51, EAF1, ATF7-NPFF, AC009118.1, BZW2, RGL1, ING2-DT,
ATP6V0E2, RPS19, NEB, PHF1, HEPH, SLU7, KIFC1, RHOF, EMG1, ANO10, ZNF343, LINC01013, ENSG00000279029, SBDS, MEI1, CAPN5, GALNT7-DT, ENSG00000279086, TMCC3, TMEM209, HNRNPUL1, MTMR10, METTL23, NAA80, TZMP1,
LOC101927572, BLOC1S6, ERI2, MIRLET7IHG, TAPBP, AC008799.2, ALG8, MIR4422HG, KDM6B, ANKS3, IPO5, KNSTRN, ENSG00000259466, PIH1D1, SYTL3, CMC2, ENSG00000226420, UPP1, NME7, ZNF234, TM7SF3, NEAT1, SPRING1, POLR2G, ANKRD6,
ENSG00000279473, ENSG00000253320, OLFML2A, RWDD3-DT, CCDC136, TNFAIP8, CEP250, DUS1L, KDM2A, ADCK2, ARF1, KLC1, PYM1, PES1, ENSG00000244653, PRRC2C, PRR4, ATG101, IQCF4P, IL7, PRORSD1P, GTF2IP12, KLHL26, FDXACB1, LRRFIP2,
DOCK9, GNL1, CBLL1-AS1, AC015813.1, LINC02724, EML4-AS1, PFDN1, GALNT1, CLNK, RAB33B, TTLL1, TCL1A, ENSG00000232298, CRIP2, Z82244.2, FAM228B, ATXN2L, AC016745.2, AC245140.2, CALM3, PKN1, ENSG00000258082, ENSG00000256566, DDX5, RNU6-553P,
RBBP6, EMC6, KDELR2, HECTD1, ENSG00000256206, TRGC1, PLEKHF2, INTS2, AC016831.1, LOC105369147, MTCL1, NR0B2, ENSG00000233999, SNORD12, ABCB11, LGALS3BP, AC135803.1, FBLN7, SLC27A5, PIK3R5, MAT2B, ENSG00000227248, ZNF180, ENSG00000100101, STK4-DT,
ARMH3, ZNF827, GPATCH2, ENSG00000223282, NDUFA6-DT, ENSG00000253269, CD300A, MIR4798, TIMM9, MPC2, ATPSCKMT, HOTAIRM1, SCLT1, TMEM230, SDHAP2, FAM131B, MVP, SAMM50P1, AEBP1, NCBP2AS2, RNPC3-DT, DOP1A, MIR762HG, MRPL9, FGD6,
FABP5, NUGGC, PRKCI, ENSG00000268173, MEX3C, CCL17, AC138123.1, ENSG00000231304, ENSG00000231976, PPP1R10, ENSG00000230155, TMED4, ENSG00000260186, ARNT2-AS3, AC112220.2, ATXN7L3B, HIF1A, IFNGR1, ABHD10, ANGEL1, CREB3L4, ENSG00000258440, TTC8, ZNF267, UPF1,
PIK3AP1, ZGPAT, FZD6, TBCC, LNC-LBCS, ENSG00000232912, SEC1P, GALNT6, GLTP, ZBTB6, SPATC1, PCBP2-OT1, SH3TC1, AHRR, ENSG00000224988, SEZ6L, QPCTL, FBXO24, PRR14L, AC018761.3, GSK3B-DT, ZFAT, SPATA12, WDSUB1, DCTN1,
PDE4C, SLC7A7, MAF1, ARHGAP31-AS1, HINT1, KIF2A, NFKB1, FAM89A, COMMD5, SPATA17, TMEM260, ZNF436, SOS1, PLEKHA6, CIC, ARRDC3-AS1, DYNC2I2, STXBP4, RHOQ, WARS1, LOC101060067, DDX59-AS1, RPS20P29, MCM10, CRADD,
CEP41, MRPL12, KTN1, UBAC2-AS1, DNAJB12, ACKR2, IGKC, SRFBP1, CENPM, HGS, AL022328.3, YJU2, ATG3, PPP1R12B, RNU6-437P, TM2D1, ARHGEF2, ENSG00000227702, ENSG00000254678, AC009154.1, AC090630.1, PPP1R21, AL356311.1, TRPT1, C5AR1,
GADD45B, FAM149DP, NMRK1, SYMPK, SEC61G-DT, DCAF7, EIF5B, NDUFV1-DT, MIR205HG, POLDIP3, HERC1, CD69, ACVR1B, SLAMF8, AL355075.3, TRAF3IP3, TOMM34, ENSG00000250061, AC002480.1, MBNL1, COX15, CFAP263, TSPAN8, KLF4, ABHD16A,
ZNF385D, ENSG00000251235, SUCO, UIMC1, RND1, KRT71, TLK2, DOCK2, AC005972.1, NOL6, RPL26P20, RPS29, ENSG00000247199, ENSG00000224616, RBM34, OLR1, TOLLIP, LOC124901405, LINC02863, OLFM2, C12orf74, MIR200B, EMC9, RNH1, RPS7,
ZNF740, ENSG00000259238, NCAPD2, LINC00494, BCL9L, MIR182, CNTN4, SLC35A1, TPP2, OXSM, FAM131A, DUSP2, LOC107984851, AP000892.1, TTC32, ZNF668, LINC01559, AC027763.2, TNFSF10, NADK2, OSGEPL1, IRF7, ING1, ZNF273, TYW2,
SLC18B1, ARL16, AL139383.1, AL353708.3, SACM1L, RPL27A, ALKBH4, ZNF333, AC090340.1, CD1E, CFAP20, NSD3, RPP25L, H1-3, ZNRF2, RPUSD3, GRHL3, KIZ, SETDB2, TMBIM1, CHCHD10, TSG101, AC005479.2, RPL41, DEPDC4,
PARVB, IKZF3, KRABD4, DNAH12, CENPH, CTSZ, AL121820.2, ENSG00000233410, ENSG00000228956, GIMAP6, GLRA1, GORASP2, MCM8, AKAP9, ENSG00000261471, AKAP10, PRRG2, CHD6, TRAV36DV7, BTBD10, ACLY, LOC101928446, DSG1-AS1, UNC93B1, TRAPPC12,
IFT57, PITPNM2, PRR14, AC074032.1, TRPC6P9, ENSG00000280157, POLR1A, GLUD1P3, HYCC2, TPCN2, MIR27A, SF3B4, UNC13D, AC096577.1, BTLA, ENSG00000276185, AC079793.1, SLFN11, PLAGL1, KYNU, FANCL, MIA3, ZDHHC5, AC018450.1, CD300LD,
ATP6V1E2, ENSG00000246560, MRPL53, LOC101927657, H2BC13, ENSG00000260219, AC091133.3, LOC100506235, ENSG00000279259, MMP11, SSPN, YIPF1, COX6A1, CSAD, ING4, SUSD1, ENSG00000270781, ENSG00000215067, ERP29, CHTOP, ITM2C, LRRC49, DPP9, ZNF585B, TRPC4AP,
ENSG00000235734, SUPT16H, ENSG00000233456, H2BC10, ELOVL1, RAB5B, SF3A1, ISL2, RRP12, RTTN, PFPLP, UQCR10, SCN8A, AC100871.2, PTPRM, SDHD, LINC02241, ERLN, VGF, RDUR, AL022313.2, SEC31A, AC012213.4, POP7, ICE1,
ZBED11, NCAPG2, DNAJC5B, ALDH3A2, SMAP2, PPP1R11, RNF103, NAA38, ENSG00000267990, AC090506.1, ZNF518A, CEACAM22P, MTUS2, ATG16L2, SMIM14, DPPA4P2, GPR183, IGF2BP1, CHCT1, UBL7-DT, ENSG00000004866, DPY19L4, KLHL9, ENSG00000280607, CABIN1,
SYNE2, RNU5B-1, EHBP1L1, CAPZA2, POLQ, METTL8, FBXO34-AS1, PDE4DIPP6, ZNF641, ENSG00000244668, GDPD1, TFEB, ARNT, NES, KCNJ15, TMEM87A, RPS3A, TRBV7-3, EPB41L2, ORAI3, MGME1, MALAT1, DLAT, ZNF767P, LOXL2,
CDV3, AC087388.1, SLA, RPL37A, SZT2, LARGE-AS1, TMEM161B-DT, EPB41L3, AP001056.1, PPIP5K2, DAP3, ST6GAL1, TNPO1, LY86, LRP11-AS1, M1AP, METTL25, HOXA1, AC013451.2, MSL3, MIR5188, GATA6-AS1, SCIMP, FAM43A, XRN2,
ENSG00000227036, MMUT, SPACA5, ENSG00000245958, CBLN3, NKIRAS1, COX16, FAM219A, PPP1R15A, SIGLEC10, USO1, TRAPPC2L, BORA, ZBTB4, LPP, ATOSA, PSMD7-DT, GTF2H3, LINC02521, GBA1, CNTROB, RIOX2, FLCN, IK, RNF220,
GALE, MSANTD4, DHRS9, CA11, NUS1, UNC119B, ENSG00000227014, AC009542.1, RPL36A, LINC01215, ENSG00000250727, PRMT1, IGFL3, COX20, RIPOR2, PKNOX1, KDM4B, PIGV, TREML2, LINC01426, FCMR, C12orf60, PPP2R3C, ENSG00000197943, EWSR1,
LINC02642, RNU6-797P, LINC02029, CGGBP1, DGCR8, ENSG00000280426, TFPI2, KRCC1, ENSG00000267446, MIDEAS, LOC124900296, RPL7, UBXN2A, ALOX12B, ZCWPW2, BPTF, G6PC3, LECT2, MED26, METTL1, NRG4, LDHD, G3BP2, RGS22, EFHD2,
MRPS18B, TXN2, C5orf63, RABEP2, PCNT, KLC2, KBTBD4, GOLIM4, MIR3945HG, TTC14-DT, PANK2, ABHD2, ENSG00000235636, MREG, LTAP1, FCHO1, MUC22, TMEM79, NDE1P2, RIDA, CXCR3, WDR91, CSPP1, LOC124901449, USP39,
TSN, CTDSPL2, TTC39A, CXCL3, RNF135, UBC, ZNF791, CEP128, ARMC5, SP100, ZZZ3, H2BC5, ENSG00000279748, CIAO1, AAAS, SOX9-AS1, ENSG00000260729, OR1F2P, ILF3, LOC124903956, MORC3, DVL1, PRX, H2BC16P, ACIN1,
ENSG00000226864, ENSG00000115239, PKN2, EFCAB7, CNR2, RNU5E-1, SUN2, ADGRB1, CENPO, ENSG00000259084, SLC15A2, SNAP23, NFKBIE, ERCC6L2-AS1, RNU6-735P, CIB1, RFC5, TMEM140, AL391863.1, ENSG00000250767, RPL12, CFAP36, RN7SL328P, ZBTB44, HDLBP,
GNPAT, HIPK1, SACK1A-AS1, ADPGK-AS1, RPRD1A, ENSG00000198923, GARIN5A, GYPC, VDAC1P9, AL390066.1, ZSWIM8, KIF3B, EXOC2, SPRTN, KBTBD2, LOC101927822, KCNC3, CTNNA1-AS1, MIR625, FIS1, DAGLB, HNRNPUL2-BSCL2, RPS20P25, ZNF397, PLA2G15,
SGSH, PEX26, RPL32P23, RABGAP1L, MAP2K6, ZNF512, C2CD5, LINC00467, PGGT1B, TLR1, C11orf24, HSPA8, MAP4K5, GRM3, ENSG00000254240, PRMT2IP, ENSG00000224344, HSP90AA1, UBE2E1, NAA60, ENSG00000280365, LANCL1, CAST, LINC01091, ETAA1,
APOC2, RB1, PSENEN, DNAAF19, RNU6-502P, ATP2C1, BRF1, AC011611.2, MYL6B-AS1, TNFRSF10B, AL022334.2, MAT2A, RNU6-702P, USP1, ENSG00000182621, CAMP, LINC01602, HNF1B, LRRC36, ENSG00000256283, CASP8, GSTCD, AC004839.2, SAILR, CTSC,
APOC1, PLPP6, ALG1, RRP36, OR6V1, ZHX3, CRK, KTI12, BMF, ENSG00000165121, HMGA1, TRMT10A, RPL35, TACC1, HDAC7, ENSG00000271853, RNU6-1053P, AC027644.3, ENSG00000231071, ENSG00000228816, SMURF2, NIP7, RNF20, AC017083.1, RAPGEF3,
DUT, BBS5, ENSG00000243300, KPNA5, LACTB2, ZNF383, ENSG00000235669, EMG1-1, RDH10-AS1, CELSR3, CFLAR, TFAM, ENSG00000278013, ACSL5, COX7CP3, PRDX2, IKBKE, ZNF215, PUSL1, ALOX12P2, FAM204A, TLCD1, PUM2, APOBEC3D, STYXL1,
CLIC1, F2R, ARID4A, ENSG00000251099, PNMA8B, ZDHHC14, ENSG00000213016, ATP6V0D1-DT, RNY3P11, AP3S1, SCAT1, ENSG00000214283, RAB24, CD101-AS1, ZMAT3, LOC101927588, AKT1S1, LINC02525, NUP43, NOL12, SOCS3, TDO2, SLC31A2, ENSG00000277583, SMAD3,
LST1, ENSG00000228242, MACF1, EIF4B, IGLV3-7, SNX17, PXYLP1, EIF3B, ORC4, PRH1, CRIPT, ENSG00000267653, TIMM23, MICAL3, SCOC, RPL18, RPL5P24, STK40, ENSG00000260836, ZNF182, ALDH1A3-AS1, COMMD10, PPIH, MARCHF6, UBQLN1,
RPL23A, ENSG00000267261, HNRNPF, TMIGD3, ENSG00000238143, LINC01635, LYL1, PHLDA1-AS1, KANSL1, DIO2, BKGD, TTC3, RHBDF2, CREBZF, PELI2, FBXO21, MFF-DT, GCNT3, ENSG00000258859, SNRNP27, SMBD1P, ZFAND5, RPS21, BCL2, ENSG00000124224,
LRRC8D, NOSIP, PIP4P2, KLHDC9, ACBD5, PTS, DQX1, COMMD1, HLCS, HILPDA-AS1, U2AF1L4

Factor: SPIB (Spi-B transcription factor)
